# mast cell homeostasis

Organism: Homo sapiens
Source: Gene Ontology annotations
Aspect: biological process
Evidence codes: IEA electronic annotation; ISS sequence or structural similarity

The process of regulating the proliferation and elimination of mast cells such that the total number of mast cells within a whole or part of an organism is stable over time in the absence of an outside stimulus.

Genes annotated directly (1):
- SLC15A4 (solute carrier family 15 member 4): involved in, ISS; IEA

Identifier: GO:0033023
Parent terms: is a leukocyte homeostasis; is a myeloid cell homeostasis
